MP_ABNORMAL_PHOTORECEPTOR_INNER_SEGMENT_MORPHOLOGY
Mus musculus, MSigDB 2026.2.Mm, Mammalian Phenotype Ontology

any structural anomaly of the photoreceptor region which contains the machinery of the cell (mitochondria, golgi, endoplasmic reticulum, etc) and where opsin molecules are assembled and passed to be part of the outer segment region

Exact source: MP:0003730

Members (68):
- Clcn3 (chloride channel, voltage-sensitive 3)
- Tulp1 (TUB like protein 1)
- Agtpbp1 (ATP/GTP binding protein 1)
- Prph2 (peripherin 2)
- Arl6 (ADP-ribosylation factor-like 6)
- Tmem138 (transmembrane protein 138)
- Pcare (photoreceptor cilium actin regulator)
- Bbs7 (Bardet-Biedl syndrome 7)
- Reep6 (receptor accessory protein 6)
- Pank2 (pantothenate kinase 2)
- Uchl3 (ubiquitin carboxyl-terminal esterase L3 (ubiquitin thiolesterase))
- Lca5 (Leber congenital amaurosis 5 (human))
- Asrgl1 (asparaginase like 1)
- Lmo7 (LIM domain only 7)
- Agpat3 (1-acylglycerol-3-phosphate O-acyltransferase 3)
- Ccdc66 (coiled-coil domain containing 66)
- Rs1 (retinoschisis (X-linked, juvenile) 1 (human))
- Rho (rhodopsin)
- Pfdn5 (prefoldin 5)
- Clcn7 (chloride channel, voltage-sensitive 7)
- Kcnv2 (potassium channel, subfamily V, member 2)
- Epg5 (ectopic P-granules 5 autophagy tethering factor)
- Crx (cone-rod homeobox)
- Atf6 (activating transcription factor 6)
- Oat (ornithine aminotransferase)
- Bbs10 (Bardet-Biedl syndrome 10)
- Cep290 (centrosomal protein 290)
- Cyp4v3 (cytochrome P450, family 4, subfamily v, polypeptide 3)
- Ppargc1a (peroxisome proliferative activated receptor, gamma, coactivator 1 alpha)
- Mtnr1a (melatonin receptor 1A)
- Abcb5 (ATP-binding cassette, sub-family B member 5)
- Crb1 (crumbs family member 1, photoreceptor morphogenesis associated)
- Tub (TUB bipartite transcription factor)
- Ptpn6 (protein tyrosine phosphatase, non-receptor type 6)
- Kcnb1 (potassium voltage gated channel, Shab-related subfamily, member 1)
- Ttc8 (tetratricopeptide repeat domain 8)
- Asic3 (acid-sensing ion channel 3)
- Rdh13 (retinol dehydrogenase 13 (all-trans and 9-cis))
- Cc2d2a (coiled-coil and C2 domain containing 2A)
- Gucy2e (guanylate cyclase 2e)
- Nmnat1 (nicotinamide nucleotide adenylyltransferase 1)
- Syne2 (spectrin repeat containing, nuclear envelope 2)
- Prom1 (prominin 1)
- Irs2 (insulin receptor substrate 2)
- Aipl1 (aryl hydrocarbon receptor-interacting protein-like 1)
- Rorb (RAR-related orphan receptor beta)
- Pde6a (phosphodiesterase 6A, cGMP-specific, rod, alpha)
- Clcn2 (chloride channel, voltage-sensitive 2)
- Mitf (melanogenesis associated transcription factor)
- Hsp90aa1 (heat shock protein 90, alpha (cytosolic), class A member 1)
- Atp1b2 (ATPase, Na+/K+ transporting, beta 2 polypeptide)
- Cln8 (CLN8 transmembrane ER and ERGIC protein)
- Cnga1 (cyclic nucleotide gated channel alpha 1)
- Lamb2 (laminin, beta 2)
- Fscn2 (fascin actin-bundling protein 2)
- Impg2 (interphotoreceptor matrix proteoglycan 2)
- Rpgr (retinitis pigmentosa GTPase regulator)
- Bbs4 (Bardet-Biedl syndrome 4)
- Rpgrip1 (retinitis pigmentosa GTPase regulator interacting protein 1)
- Cep78 (centrosomal protein 78)
- Nphp1 (nephronophthisis 1 (juvenile) homolog (human))
- Bbs1 (Bardet-Biedl syndrome 1)
- Sdccag8 (serologically defined colon cancer antigen 8)
- Stra6 (stimulated by retinoic acid gene 6)
- Ush2a (usherin)
- Rpe65 (retinal pigment epithelium 65)
- C1qtnf5 (C1q and tumor necrosis factor related protein 5)
- Rp1 (retinitis pigmentosa 1 (human))
